POU5F1 (POU class 5 homeobox 1)
Homo sapiens, ChEA3 tissue library, brain

Content: genes co-expressed with the factor in samples of this tissue

Co-expressed genes (300):
CRIPTO, NKX1-2, ORM2, PIM2, CSH1, CYP2S1, LEFTY1, DNMT3B, L1TD1, VRTN, H4C6, P2RX1, TNFRSF8, DPPA5, ZFP42, UCMA, ZSCAN10, TENT5B, LEFTY2, EPHA1, RNASE11, LIN28A, CCL1, FOXA3, RP5-1155K23.4,
CCR8, ALPG, FGF4, CTC-479C5.11, RP11-282M16.1, AC006499.4, AC004159.1, MTND4P6, RP11-286B5.1, H2BC14, H2BC10, RP11-811J10.1, RPL41P1, TUBB7P, AC079987.2, H3C13, UQCRHP3, H4C13, RP11-102D18.1, PODXL, SLC38A5, GUCY2EP, HSPE1P12, RP11-267M23.7, MYCLP1,
C13orf42, DLL3, RP13-926M18.1, THBS4, CDX4, TRIM71, ECEL1P1, RP11-313I2.5, KLK12, UBA52P5, TRMT112P1, SEPHS1, SPMIP9, RP11-277E18.2, PCSK9, H2AC7, NODAL, H2BC12, APELA, H2BC9, RP11-393N21.1, H4C2, H3C11, SDHCP2, H3C6,
ERVV-2, RAB19, RP11-644F5.17, H3C1, CHRNA1, CNMD, H2BC17, H2BC13, ESRP1, MTATP6P17, H2AC1, VASH2, PKDCC, TEX13B, RP11-390K5.1, SNRPGP6, TRIM28, AC139085.2, RP11-777B9.5, H3C10, OR5H8, CXorf65, H2BC6, AC013410.1, ASS1,
SEMG1, RP11-176H8.3, H4C14, ACLY, H3C7, AP1M2, KLRG2, H3C8, GAL, H2BC8, NLRP7, PRAMEF12, GAPDHP41, H4C8, H3C15, H3C14, PSORS1C2, USP9X, RP5-831C21.1, KLHDC7A, SUPT20HL2, JARID2, RP1-182O16.2, PRDX1, PRKCI,
CCL26, H2BC18, KDF1, H4C16, H2BC11, AC007279.2, NMRK2, CD24, RNF126P1, H4C11, LARGE2, H2AC14, H2BC7, HSPA8, USP44, AC104131.1, H2BC5, AC087163.2, H2BC1, NEUROD4, HMGA1, GRB7, RP11-164A6.1, PRDM14, H2AC4,
IGFBPL1, KLHL4, MFAP4, SLC16A1, SCGB3A2, MFSD6L, CECR2, CSH2, TP53I11, FZD7, FAM90A28P, DBN1, GJA1, AC108059.4, CYP51A1, RPL7P34, DPPA4, IDO1, ARL2BPP3, F11R, H4C4, RP11-432M8.11, SPINT1, FAM90A27P, G3BP1,
RP1-50A13.1, H3C2, CARD11, GSTP1, CLDN6, H2BC4, RP11-489C13.1, NUP205, AC004870.5, PCK2, H2AC6, CLC, RP11-419N10.5, AC016577.1, PSTPIP1, LIN28B, RCC2, AC017079.3, LSR, ETV4, HTR7, RP1-146I3.1, ARHGEF34P, MMP23A, RPL23AP29,
DHCR24, ERBB2, PFAS, SLC39A14, RP11-735A19.2, H3C4, TRIM43B, EPCAM, ACTG1P16, H2AC16, TEAD2, PRPS1, H2AC8, RPL4P2, CHTF8P1, FXYD6P1, LRRK1, PLAAT5, SEMA6A, DESI2, FGFR4, SLC7A3, MYC, RND2, VWDE,
SNRPD2P2, VASP, MYCL, ACER2, CTNNB1, NANOG, RP11-1252D15.1, KLF18, CLDN7, BEND4, FRAT2, SERPINB9, RP11-321E2.10, MPZ, TRAF4, SIM1, ACSS2, EIF4A1, RP11-432M8.9, HSPD1, TMEM64, PDSS1P2, A4GALT, CTB-47B8.1, RPL36P4,
H4C1, NTRK1, HHLA1, ARL5B, VAT1, RP11-255A11.4, RP11-459A10.1, RPL39P3, GPC4, RP11-88I21.1, SRSF1, TRIM43, H2BC21, SMPDL3B, HEATR1, ATP5PBP4, RP11-510M2.4, EPHB4, TNNT1, PPIAL4C, GNG10P1, RPL7AP38, HNRNPL, CYP2A13, KIF26A,
CCT3, RPSAP59, RPS7P6, CSE1L, FADS2, LYPLA1, LMNA, GCNT2, RP11-321E2.13, OVOL1, SCT, F2RL1, H2BC15, CFL1P2, GCN1, GRPR, VCP, ARID3B, RP11-558O12.1, NRAS, NSD1, UGT3A2, RPL7P27, SMARCD2, KCNK5
